# GARP complex binding

Organism: Homo sapiens
Source: Gene Ontology annotations
Aspect: molecular function
Evidence codes: IDA direct assay

Binding to a GARP complex.

Genes annotated directly (1):
- BLTP3B (bridge-like lipid transfer protein family member 3B): enables, IDA PMID:20163565

Identifier: GO:0062069
Parent terms: is a protein-containing complex binding
